# negative regulation of regulatory T cell differentiation

Organism: Mus musculus
Source: Gene Ontology annotations
Aspect: biological process
Evidence codes: IBA biological aspect of ancestor; IEA electronic annotation; IMP mutant phenotype; ISO sequence orthology; ISS sequence or structural similarity

Any process that stops, prevents, or reduces the rate of differentiation of regulatory T cells.

Genes annotated directly (7):
- Ctla4 (cytotoxic T-lymphocyte-associated protein 4): involved in, IBA; ISO
- Hspb1 (heat shock protein family B (small) member 1): involved in, ISO
- Cd44 (CD44 antigen): involved in, IMP PMID:25065622
- Mdk (midkine): involved in, ISS; IEA; ISO
- Lag3 (lymphocyte-activation gene 3): involved in, IMP PMID:15485628
- Irf1 (interferon regulatory factor 1): involved in, IMP PMID:18641303
- Tnfsf4 (tumor necrosis factor (ligand) superfamily, member 4): involved in, IMP PMID:18713990

Identifier: GO:0045590
Synonyms: down regulation of regulatory T cell differentiation; down-regulation of regulatory T cell differentiation; downregulation of regulatory T cell differentiation; negative regulation of regulatory T lymphocyte differentiation; negative regulation of regulatory T-cell differentiation; negative regulation of regulatory T-lymphocyte differentiation
Parent terms: is a negative regulation of T cell differentiation; is a regulation of regulatory T cell differentiation
Regulates: negatively regulates regulatory T cell differentiation
